positive regulation of regulated secretory pathway
Drosophila melanogaster, Gene Ontology annotations

Any process that activates or increases the frequency, rate or extent of regulated secretory pathway.

Identifier: GO:1903307
Synonyms: up regulation of regulated secretory pathway; up-regulation of regulated secretory pathway; upregulation of regulated secretory pathway
Parent terms: is a positive regulation of exocytosis; is a regulation of regulated secretory pathway
Regulates: positively regulates regulated exocytosis
Child terms with annotated genes: positive regulation of calcium ion-dependent exocytosis (2); positive regulation of synaptic vesicle exocytosis (1)
Aspect: biological process
Evidence codes: IMP mutant phenotype

Genes annotated directly (1):
- hob (hobbit): acts upstream of, IMP PMID:29891564

Further genes annotated to more specific terms (3):
- BicD (Bicaudal D)
- Cadps (Calcium-dependent secretion activator)
- Rph (Rabphilin)
